Relations of Homo sapiens MROH2A in curated interaction databases, through Pathway Commons

MROH2A interacts with CCDC8 (BioGRID) [PMID 31343991]; NOMO1 (IntAct/BioGRID) [PMID 30021884]; PRKN (BioGRID) [PMID 35256949].